microRNA set: mmu04621 NOD like receptor signaling pathway
Species: Mus musculus
Database: miEAA, miRWalk Pathways mature

microRNAs (31):
- mmu-miR-15a-5p
- mmu-miR-149-5p
- mmu-miR-340-5p
- mmu-miR-106b-5p
- mmu-miR-351-5p
- mmu-miR-451a
- mmu-miR-125b-5p
- mmu-miR-26a-5p
- mmu-miR-136-5p
- mmu-miR-297a-5p
- mmu-miR-223-3p
- mmu-miR-23a-3p
- mmu-miR-298-5p
- mmu-miR-155-5p
- mmu-miR-7b-5p
- mmu-miR-181a-5p
- mmu-miR-200b-3p
- mmu-miR-124-3p
- mmu-miR-200c-3p
- mmu-miR-142a-3p
- mmu-miR-146a-5p
- mmu-miR-324-3p
- mmu-miR-141-3p
- mmu-miR-122-5p
- mmu-mir-483
- mmu-miR-17-5p
- mmu-miR-9-5p
- mmu-miR-20a-5p
- mmu-miR-34b-5p
- mmu-let-7b-5p
- mmu-miR-362-5p
